# HOXC10 (homeobox C10)

Organism: Homo sapiens
Source: ChEA3 tissue library, hematopoietic
Content: genes co-expressed with the factor in samples of this tissue

Co-expressed genes (300):
FSTL1, CCN1, LOX, VEGFC, IGFBP3, SLC1A1, GNG12, COL1A2, SPARC, COPZ2, ISLR, SPOCK1, EFEMP2, FN1, THY1, HTRA1, LTBP2, CEMIP, FAP, MRGPRF, RCN3, IGFBP6, SERPINE1, COL1A1, FKBP10,
FNDC4, FBN1, MEDAG, KCNMA1, ITGB5, EFEMP1, STC2, FOXD1, GAS6, CD248, SERPINE2, PPP1R3C, MXRA8, LOXL2, TMEM47, WNT5B, COL5A2, ADAMTS1, CLMP, PDGFRB, GPC1, KRTAP1-5, KRT34, SGCD, TPM2,
CCDC80, CCN4, COL16A1, IRX2-DT, ADAM12, RGMB, OLFML3, DCN, CALD1, MFGE8, TGFBI, AMOTL2, EVA1A, CD151, COL3A1, LUM, LURAP1L, THBS2, PTX3, CAV1, CHPF, NNMT, SNX7, BGN, VASN,
PPIC, MMP2, LOXL1, CLIC4, SERPINH1, CDH11, CA12, ITGBL1, FIBIN, SULF1, ITGA11, CAVIN3, SIX2, COL5A1, HRCT1, RPS6KA2, PRSS23, COL12A1, ARMCX2, MRC2, PDLIM4, DDR2, ADAMTS5, IFNWP19, POSTN,
TBX15, DKK3, TNFRSF12A, LPAR1, EXT1, TWIST2, PCOLCE, COL6A1, PARVA, HSPB7, NBL1, NTM, GLIS2, LAMC1, ADAMTS12, CRLF1, CAVIN1, MYL9, ERRFI1, PCDH18, KRTAP1-1, PCDHGA4, TMEM171, CERCAM, B3GNT9,
MMP14, KRT33B, PEA15, LOXL4, NT5E, MFAP5, HSPB8, SCARA3, FST, MYO1B, TRNP1, BOK, PLOD1, TIMP2, C11orf87, COXFA4L2, SEMA3C, GPX8, RAB23, C1R, CCN2, NTN4, BDNF, TIMP1, ITGB1,
ABI3BP, CTHRC1, ARSJ, NQO1, SYDE1, FLG, GALNT5, NIBAN2, LRRC15, TPM1, ELN, COL6A2, ANTXR1, COL4A2, PLAT, PCDHGA2, CDC42EP5, MXRA7, TAGLN, PLOD2, ZCCHC24, CRYAB, OSMR, PCDHGA12, ALDH1L2,
BDKRB2, NXPH4, LAMB2, KDELR2, PRRX1, CHSY3, LMOD1, PCDHGC5, ADAMTSL1, NGF, PLPP3, HSPB6, INHBA, PRRX2, SYT7, C1S, MYOF, RFLNA, ADIRF, COL4A1, KIRREL1, FNDC1, HEG1, WNT5A, ANXA2,
ACTA2, IGFBP7, LRP1, CAP2, KRTAP2-3, HOXD8, EPAS1, SFRP4, COL5A3, WLS, RBP4, CRIM1, XG, RND3, ITGAV, SSC5D, GATA6, PCBP4, VEGFA, ANGPTL2, LIMS2, NDST1, RP11-834C11.12, EPB41L1, HSPB2,
FGF7, KCNK2, HSPB2-C11orf52, KITLG, TSPAN4, HSPA12A, EDIL3, C5orf46, P3H3, DCBLD2, AC008522.1, SCARF2, QSOX1, ADAMTS2, NFE2L1, IL26, MXRA5, TRAM2, CEP170B, PCOLCE2, TPBG, SCUBE3, GREM1, CYB5R3, SEPTIN10,
SPSB1, MEOX2, PFN2, PLAU, SH3PXD2B, PLXNA1, IGFBP5, HAS3, LYPD1, EN1, SNPH, CALU, LAMA4, AC004231.7, LMO7, RAPH1, GLIS1, NRG1, FRMD6, TBX18, EHD2, FZD8, TRPC4, TNC, PRG4,
SIX1, GLT8D2, PXDC1, DKK1, COL6A3, SPATA18, PENK, H1-9P, HOXC9, WWTR1, CNOT12, ANXA5, PAPPA2, TIMP3, DIP2C, PAMR1, FBXL7, RAB11FIP5, CXCL6, RCN1, MEIS3P1, ADAMTS7, SBSN, DPYSL3, IQCJ-SCHIP1
